Gene set: MP_LUNG_INFLAMMATION
Species: Mus musculus
Database: MSigDB 2026.2.Mm, Mammalian Phenotype Ontology
Description: local accumulation of fluid, plasma proteins, and leukocytes in the lung
Exact source: MP:0001861

Members (179):
9030622O22Rik AA467197 Abcg1 Abl1 Ace2 Ackr3 Adamtsl2 Ahr Aire Akna Akr1c21 Alox8 Ampd3 Apoe Arih2 Asah1 Atf3 Bcl6 Bin3 Bloc1s6 Bmi1 Bpifa1 Bsg Card11 Cav1
Ccr1 Ccr2 Ccr5 Cd163 Cd1d1 Cd44 Cd59a Cd72 Cebpe Cftr Chd2 Cish Clca1 Clec4d Clec7a Cmklr1 Col1a1 Copa Cox4i2 Crlf2 Crocc Csf2 Csf2ra Csf2rb Ctla4
Cxcr3 Cyba Dkc1 Dpp4 Dtx1 Dusp1 Dusp22 E2f2 E2f3 Efs Enpp3 Fasl Fbn1 Fcgr2b Fen1 Ffar2 Foxf1 Foxo3 Foxp3 Gba1 Git2 Gpc3 Gpr132 Gprc5a Hck
Hmox1 Hoxa5 Hps1 Ikbke Ikzf1 Il2 Il22 Il25 Il2ra Il33 Inpp5d Jam3 Kl Klrc1 Lat Lep Lepr Lgals3 Lipa Lpar2 Lpo Lta Ltb4r1 Lyst Man2a1
Map3k14 Mark2 Mir155 Mir223 Mmp10 Mmp9 Mus81 Myd88 N4bp1 Ncf2 Nckap1l Ndfip1 Nedd4l Neil2 Nfe2l2 Nfkb1 Nfkb2 Nfkbiz Nlrp1a Npas3 Pip4k2c Pot1a Prdx3 Prkdc Ptpn6
Ptprc Ptx3 Rag2 Rela Relb Rgs3 Rnf128 Rora Rragc Runx1 Runx3 Scara5 Serpinb1a Sftpa1 Sftpd Sh3bp2 Sharpin Siglecf Sirt1 Smad9 Spta1 Stard7 Stat1 Sting1 Tank
Tgfb1 Thbs1 Timp1 Tk1 Tlr4 Tlr5 Tlr7 Tmem241 Tmprss2 Tnf Tnfaip8l2 Tnfrsf1a Tnfrsf1b Tomm5 Traf4 Trex1 Trp53 Uaca Unc93b1 Upk1a Usp13 Usp25 Usp38 Vip Wfdc2
Wipf1 Wwtr1 Zap70 Zmynd10
